microRNA set: negative regulation of phosphatidylinositol biosynthetic process (GO:0010512)
Species: Mus musculus
Database: miEAA, GO Annotations indirect mature

microRNAs (2):
- mmu-miR-150-5p
- mmu-miR-31-5p
